Organism: Homo sapiens
Source: Harmonizome dataset Pathway Commons Protein-Protein Interactions
Set type: interacting protein
Association: protein-protein associations from low-throughput or high-throughput protein-protein interaction data
Measurement: association by data aggregation

Genes (16):
PAPPA, ACP3, OR5H6, HBB, RUNX1, TIAM1, KRT1, IGHM, CTR9, C3, APOA1, BAZ1B, IGHG1, KRT9, FN1, IGKC

Set: APOL1
apolipoprotein L, 1. This gene encodes a secreted high density lipoprotein which binds to apolipoprotein A-I. Apolipoprotein A-I is a relatively abundant plasma protein and is the major apoprotein of HDL. It is involved in the formation of most cholesteryl esters in plasma and also promotes efflux of cholesterol from cells. This apolipoprotein L family member may play a role in lipid exchange and transport throughout the body, as well as in reverse cholesterol transport from peripheral cells to the liver. Several different transcript variants encoding different isoforms have been found for this gene. [provided by RefSeq, Nov 2008] (NCBI Entrez Gene Database, 8542)
Link: http://www.ncbi.nlm.nih.gov/gene/8542
